DNA recombinase assembly
Bos taurus, Gene Ontology annotations

The aggregation, arrangement and bonding together of strand exchange proteins (recombinases) into higher order oligomers on single-stranded DNA.

Identifier: GO:0000730
Synonyms: Rad51 nucleoprotein filament formation
Parent terms: is a protein-DNA complex assembly; is a DNA repair complex assembly; part of double-strand break repair via synthesis-dependent strand annealing
Child terms with annotated genes: meiotic DNA recombinase assembly (1)
Aspect: biological process
Evidence codes: IBA biological aspect of ancestor; IEA electronic annotation

Genes annotated directly (3):
- BRCA2 (BRCA2 DNA repair associated): involved in, IEA
- DMC1 (DNA meiotic recombinase 1): involved in, IBA
- RAD51 (RAD51 recombinase): involved in, IBA

Further genes annotated to more specific terms (1):
- RAD51C (RAD51 paralog C)
